FOXM1 (forkhead box M1)
Homo sapiens, ChEA3 tissue library, brain

Content: genes co-expressed with the factor in samples of this tissue

Co-expressed genes (300):
MKI67, NCAPD2, PLK1, TAGLN2, FXYD5, KIF20A, RACGAP1, IRAK1, PLP2, ITPR3, ESPL1, CDC20, TUBB, CALU, CRYBG1, SLC4A2, S100A11, IQGAP1, MELK, NT5DC2, MYOF, NIBAN2, TPX2, FLNA, KIF22,
LMNB2, MSN, CCNB1, NUSAP1, CD109, TUBB4B, KIRREL1, RAVER1, ITGA3, NUP188, EIF6, SMC4, PIEZO1, KIF11, TOP2A, TUBA1C, BUB1, MYO1C, CAPN2, KRT80, NEMP1, CAVIN1, PTTG1, SACK1D, TMPO,
ECT2, KIF23, LAMC1, NUP205, TRAM2, AURKB, MYBL2, ANXA5, PLOD2, BUB1B, NDC80, S100A6, KIF2C, GAPDH, PXN, CKS2, ANXA1, RRM2, NONO, S100A16, SLC43A3, TGFB1, TRIM28, GJD3, LBR,
CTNND1, MYH9, CORO1C, PLEKHG4, RPS2P5, FOSL1, ACLY, ITGA5, RRM1, PRKDC, HIF1A, KIF20B, CKAP5, ASPM, WEE1, ACTB, CDK1, WDR1, CCNB2, PSMD2, TXNDC5, PAICS, P4HB, KPNA2, HMGB2,
TRAIP, KCNN4, KRT7, HDGF, PFN1, PPIB, PERM1, DCBLD2, SBNO2, ELK3, VCL, MCM3, POGLUT3, HMGA2, FLNB, CENPI, SPRY1, BIRC5, SH3BP4, NUP98, NCAPG, OSMR, TCIRG1, TEAD1, GPRC5A,
ASF1B, MOV10, LRRC59, DDX39A, LGALS1, HMMR, ARHGAP11A, S100A10, KIF4A, G3BP1, CAV1, DSG2, ITGB1, CENPF, CKAP2L, DDX11, NFKB2, SHC1, TLN1, TCF19, GNG12, TOR4A, ATAD2, PBK, ACTN4,
VIM, PKM, CSE1L, WDR62, SRSF2, CLIC1, FANCI, CCNA2, ETS1, EIF3B, LDLR, KNSTRN, RFWD3, DEPDC1, LAMB1, CNN2, MYEOV, ZNF217, XPO1, POLQ, PPP6R3, ADAM9, NT5E, SUPT16H, PKP3,
TREML4, PFAS, CALR, GTSE1, LTBP1, PRC1, STT3A, CPNE1, MMP2, DDIAS, SLC16A13, SHCBP1, ILF2, SELENON, LOXL2, GANAB, KRT38, EEF1A1P5, GAS2L3, SH2D4A, EIF4G1, STEAP3, FLNC, TRIOBP, NECTIN3,
HMGA1, GCN1, CKAP2, TROAP, CTB-60B18.22, CLIC4, RAD21, ADGRG6, TPM4, MYBL1, ARHGEF34P, PRODH2, KIF14, SLC1A5, SSRP1, XRCC5, FAM111A, CFL1P8, PLOD1, RP1-85D24.2, TACC3, PADI3, EIF4G2, DLGAP5, FOXL1,
LAPTM4A, ADGRE5, RP11-373A6.1, CA12, NUP107, KNL1, SQOR, EZR, AURKA, CGB7, ZC3H11A, NCAPG2, LASP1, POLE, CAP1, HOXD13, CDCP1, SMC2, GRN, CTAGE8, APOBEC3B, LIMA1, CENPO, BZW1, KIF18B,
STIL, ABCE1, MYC, DLG5, CDCA3, SLC16A1, NUF2, CENPN, CYLC1, ENO1, MARVELD1, EHBP1L1, POLR2B, NRP1, TMEM123, INCENP, TTK, TCF12, PHF19, SEC61A1, YAP1, G6PD, NOTCH2, DIAPH3, VANGL1,
CEP55, XRCC6, ARHGAP19, CARD10, FLII, ARSI, MLPH, PRKD3, HMGN2, PTGFRN, CDKN3, BNC1, TMEM106C, RP11-959F10.4, THRAP3, TXNRD1, GTPBP2, SLC38A2, ELF4, HSP90B1, RHOA, SEPTIN2, CCNF, ERAP2, NIBAN1
